HRNR (Homo sapiens): relations recorded in curated interaction databases

HRNR interacts with ACE2 (BioGRID) [PMID 36057605]; ADAR (IntAct) [PMID 22810585]; AGO2 (IntAct) [PMID 17932509]; AIMP2 (BioGRID) [PMID 35546148]; ANLN (BioGRID) [PMID 31586073]; AR (BioGRID) [PMID 32814769]; ARAF (BioGRID) [PMID 29777862]; ARF1 (BioGRID) [PMID 35844135]; ARF5 (BioGRID) [PMID 35844135]; ARHGAP24 (BioGRID) [PMID 36168627]; ARL10 (BioGRID) [PMID 35844135]; ARL4D (BioGRID) [PMID 35844135]; ARMC5 (BioGRID) [PMID 35687106]; AURKB (BioGRID) [PMID 31586073]; BTF3 (BioGRID) [PMID 33644029]; BTK (IntAct/BioGRID) [PMID 21080425]; BTRC (BioGRID) [PMID 36199071]; CCAT1 (BioGRID) [PMID 34431227]; CCDC8 (BioGRID) [PMID 24711643]; CCNF (BioGRID) [PMID 33729478]; CDK1 (IntAct/BioGRID) [PMID 29128334]; CDK2 (BioGRID) [PMID 21319273]; CDKN3 (IntAct/BioGRID) [PMID 28330616]; CEP57 (BioGRID) [PMID 23443559]; CEP76 (BioGRID) [PMID 23443559].
HRNR interacts with CFTR (IntAct/BioGRID) [PMID 26618866, 36012204]; CHD3 (BioGRID) [PMID 28977666]; CHD4 (BioGRID) [PMID 28977666]; CHMP4B (BioGRID) [PMID 31586073]; CIC (BioGRID) [PMID 29844126]; COPS5 (IntAct/BioGRID) [PMID 21145461]; COQ2 (IntAct/BioGRID) [PMID 29128334]; CSTA (BioGRID) [PMID 33961781]; CUL2 (IntAct/BioGRID) [PMID 21145461]; CUL4A (BioGRID) [PMID 32235678]; CUL9 (BioGRID) [PMID 35505093]; CYLD (BioGRID) [PMID 27591049]; CYTOR (BioGRID) [PMID 33282727]; DDX24 (BioGRID) [PMID 35864588]; DDX39B (BioGRID) [PMID 32989256]; DDX3X (BioGRID) [PMID 34445801]; DIRAS2 (BioGRID) [PMID 35173535]; DSG1 (BioGRID) [PMID 24981860]; DSP (BioGRID) [PMID 24981860]; DYRK1A (BioGRID) [PMID 30979931]; EGFR (BioGRID) [PMID 28065597]; ESR1 (BioGRID) [PMID 33731348]; EWSR1 (BioGRID) [PMID 24999758]; FABP5 (BioGRID) [PMID 24981860]; FAF1 (BioGRID) [PMID 28443643].
HRNR interacts with FBP1 (BioGRID) [PMID 32041737]; FBXO6 (BioGRID) [PMID 22268729]; FHIP1B (IntAct) [PMID 34882091]; FHIP2A (IntAct) [PMID 34882091]; FHIP2B (IntAct) [PMID 34882091]; FLG2 (BioGRID) [PMID 24981860]; FOXN3 (IntAct/BioGRID) [PMID 25609649]; GSTK1 (IntAct/BioGRID) [PMID 17353931]; HDAC2 (BioGRID) [PMID 30737378]; HDAC6 (BioGRID) [PMID 35676659]; HEXIM1 (BioGRID) [PMID 29845934]; HNRNPA1 (BioGRID) [PMID 25324306]; HSF1 (BioGRID) [PMID 36339263]; HSP90AA1 (BioGRID) [PMID 31273033]; HTN3 (BioGRID) [PMID 26544073]; IQCB1 (IntAct/BioGRID) [PMID 21565611]; JUP (BioGRID) [PMID 24981860]; KHDRBS2 (BioGRID) [PMID 17643375]; KIF23 (BioGRID) [PMID 31586073]; KLF5 (IntAct/BioGRID) [PMID 35140242]; KPRP (BioGRID) [PMID 24981860]; KRT17 (BioGRID) [PMID 29859926]; LARP7 (BioGRID) [PMID 26725010]; LGALS3 (BioGRID) [PMID 24755837]; LINC00624 (BioGRID) [PMID 36252997].
HRNR interacts with LRRK2 (IntAct) [PMID 31046837]; MAPT (IntAct) [PMID 35063084]; MCM2 (BioGRID) [PMID 25963833]; MDM2 (BioGRID) [PMID 24147044]; MEPCE (BioGRID) [PMID 29845934]; METTL14 (IntAct/BioGRID) [PMID 29507755]; METTL3 (IntAct/BioGRID) [PMID 29507755]; MYC (BioGRID) [PMID 35013218]; MYCN (BioGRID) [PMID 35013218]; NDN (BioGRID) [PMID 32529326]; NEK4 (IntAct/BioGRID) [PMID 25798074]; NR5A1 (IntAct) [PMID 24635384]; OTUD4 (IntAct) [PMID 19615732]; PAGE4 (BioGRID) [PMID 32698014]; PARK7 (IntAct/BioGRID) [PMID 29128334]; PARP1 (BioGRID) [PMID 35013556]; PDHA1 (IntAct/BioGRID) [PMID 29128334]; PINX1 (IntAct/BioGRID) [PMID 17353931]; POT1 (BioGRID) [PMID 33961781]; PPME1 (BioGRID) [PMID 26499835]; PPP1R16B (IntAct/BioGRID) [PMID 28330616]; PRC1 (BioGRID) [PMID 31586073]; PRDM14 (BioGRID) [PMID 29178343]; PRKN (BioGRID) [PMID 32929329, 35256949]; RAD51C (IntAct) [PMID 17353931].
HRNR interacts with RNF11 (BioGRID) [PMID 31985874]; RNF123 (BioGRID) [PMID 29676528]; RNF31 (BioGRID) [PMID 27545878]; RNF8 (BioGRID) [PMID 35831895]; RNLS (IntAct) [PMID 30456273]; RRM2 (BioGRID) [PMID 33961781]; RYBP (IntAct) [PMID 34316702]; SAMD12 (BioGRID) [PMID 31406141]; SENP2 (BioGRID) [PMID 29969578]; SERPINB12 (BioGRID) [PMID 24981860]; SOAT1 (IntAct/BioGRID) [PMID 29128334]; SOD1 (IntAct/BioGRID) [PMID 29128334]; STYX (IntAct/BioGRID) [PMID 28007894]; TRIM23 (BioGRID) [PMID 35844135]; TRIM25 (IntAct) [PMID 22810585]; TRIM37 (BioGRID) [PMID 32908313]; TRIM6 (BioGRID) [PMID 31992359]; TRIM67 (BioGRID) [PMID 36215168]; TXNIP (BioGRID) [PMID 31669268]; UBC (BioGRID) [PMID 23314748]; UCHL1 (BioGRID) [PMID 32120844]; USP14 (BioGRID) [PMID 31901637]; USP25 (BioGRID) [PMID 28619731]; USP7 (BioGRID) [PMID 36243803]; VCP (BioGRID) [PMID 36300783].
HRNR interacts with VDAC1 (IntAct/BioGRID) [PMID 29128334]; WTAP (IntAct/BioGRID) [PMID 29507755]; YAP1 (BioGRID) [PMID 25796446]; YWHAZ (IntAct) [PMID 15161933]; ZRANB1 (BioGRID) [PMID 35944360]; ZUP1 (BioGRID) [PMID 29563501].